Organism: Homo sapiens
Source: miEAA, NPInter mature

microRNAs (6):
hsa-miR-129-5p, hsa-miR-301a-3p, hsa-miR-130a-3p, hsa-miR-130b-3p, hsa-miR-300, hsa-miR-381-3p

microRNA set: NONHSAG000849
